GO term: type II interferon receptor binding
Species: Bos taurus
Database: Gene Ontology annotations
Description: Binding to a type II interferon receptor. Type II interferon is also known as interferon-gamma.
Identifier: GO:0005133
Synonyms: interferon-gamma receptor binding
Parent terms: is a cytokine receptor binding
Aspect: molecular function
Evidence codes: IEA electronic annotation

Genes annotated directly (1):
- IFNG (interferon gamma): enables, IEA
